Organism: Canis lupus familiaris
Source: Gene Ontology annotations
Aspect: molecular function
Evidence codes: IBA biological aspect of ancestor; IEA electronic annotation

Genes annotated directly (1):
- ACKR3: enables, IBA

Genes annotated directly: enables, IBA; IEA (14):
A0A8I3SA57 ACKR4 CCR10 CCR2 CCR3 CCR4 CCR6 CCRL2 CX3CR1 CXCR2 CXCR3 CXCR5 CXCR6 XCR1

Genes annotated directly: enables, IEA (15):
CCR1 LOC111093726 ACKR1 CCR7 RXFP3 ZFP36 CCR9 CCR5 GPR25 AGTR2 ACKR5 CXCR4 BDKRB1 BDKRB2 AGTR1

GO term: C-C chemokine binding
Binding to a C-C chemokine; C-C chemokines do not have an amino acid between the first two cysteines of the characteristic four-cysteine motif.
Identifier: GO:0019957
Parent terms: is a chemokine binding
Child terms with annotated genes: chemokine (C-C motif) ligand 2 binding (1); chemokine (C-C motif) ligand 12 binding (1); chemokine (C-C motif) ligand 7 binding (2); chemokine (C-C motif) ligand 19 binding (1); chemokine (C-C motif) ligand 21 binding (1); chemokine (C-C motif) ligand 5 binding (2)
